Organism: Homo sapiens
Source: Enrichr library Rummagene signatures
Set type: gene sets mined from supplementary tables of open-access papers
Resource: https://rummagene.com/

Labelled up (292):
XPR1, WIPF3, KDR, NFIL3, COL4A1, CLCN5, ERO1A, LONRF3, SNN, FLNC, THOC6, SOCS6, ROBO4, CRY1, SFPQ, IFITM2, SOX4, TRIM38, PPP2R5A, DYNLT1, CNOT12, PREPL, UCK2, KIFC3, COL5A3,
MGAT3, SDC4, MYH9, ETV5, COBLL1, ARMCX4, TM4SF1, PPTC7, ARID5A, ZNF608, ANGPTL2, LIMS1, ACSL3, SRSF6, ANXA2P2, FBXO10, MNDA, EDARADD, SGMS2, CORO1C, DSEL, ENAH, KIAA1671, DUSP8, UBE2J1,
BMAL1, FADS3, LOXL2, TRPM7, TP63, CRIM1, CSPG4, RALGAPA1, CDKN1A, UBR5, CLIC4, AAK1, AUTS2, ARMCX1, RND3, IL12RB2, SLC39A10, TNC, MAST4, TSPAN15, ALPK3, RUBCN, SLC66A1, DGKD, HBEGF,
FNDC3B, BCL3, NNMT, MYO10, NFKB2, ZNF274, TANC1, WDR1, FRMD8P1, PPP1R27, SH2B3, SMC5, IGFBP2, TEK, NFAT5, PALMD, GADD45A, CD248, PPP1R18, SLC3A2, SPEN, MYO1E, MAFF, GATAD2A, BAZ1A,
CSF1, SOCS7, FST, ZMIZ1, SIK2, FABP4, SDCBP, YWHAQ, RBPMS, TNFRSF10C, LRRC8B, DDX17, GJA1, ITSN2, TPM4, RBM15, PPARGC1B, RRP12, HNRNPU, NID2, TNFAIP3, CNOT9, HMOX1, CD68, ANXA2,
TGFB2, PHLDA1, PVR, PHC2, LAMC1, RRAD, TNFRSF10B, ACOT9, PPP1R16B, SLC36A1, ELN, PPARGC1A, GABARAPL1, SLC25A5, ANGPT2, PRAG1, PDE4D, ANKRD1, MAP3K14, IL6R, CYFIP1, CDC37L1, ADGRL4, TNFRSF10D, SPAG9,
GUCY1B1, NRP1, SEMA6B, RUNX1, CCN1, IQGAP1, PXDN, TNFRSF12A, GPSM2, RELB, PLEKHG2, DNAJA4, EGR1, GABARAPL3, CD44, NANP, DAPK3, ZFAND5, CHD2, CES3, PPP2R1B, PPRC1, SRXN1, PRKAG2, SAT1,
CMIP, ARVCF, ITPRIP, BACH2, BZW1, SRSF5, CHST15, ENDOD1, SYNJ2, CNKSR2, ACTN1, PANX1, KLHL29, METTL1, FNIP2, SEC61A1, RICTOR, STX3, COL4A2, LPP, RARA, FRMD8, PHLDB2, SGK1, PRNP,
VGLL2, EEIG1, CACHD1, KPNA1, SLC17A5, DDX5, PLAU, TKT, MDM2, ABHD2, KLHL40, ARHGEF12, SIK1, ABCA5, USP28, ETS2, NEDD4, KCNQ4, AMPD3, OSBPL8, FUBP1, PLPP1, PLEKHO1, DIAPH1, IFITM3,
CITED2, ZNF462, DOT1L, FASN, ASB5, RBM20, KLHL34, MAP2K3, EOGT, LRATD2, ATP2B1, MAST2, EIF2AK3, FLNB, WDFY1, RHEB, FAM110B, CNN1, ABHD3, SORT1, RRS1, SRSF10, ARHGEF2, CEP170B, RCC2,
MSN, IRF2BPL, CYP1B1, SEC24A, CPEB4, TP53, S1PR3, TNFRSF1B, TYMP, NT5DC3, CPT1A, SLC7A1, TIMP1, ASAP1, XIRP1, MAFK, PYHIN1, ATP1A1, PTBP3, NSMCE4A, SPTSSA, IFRD1, COA7, ITIH4, ATP11B,
ATP13A3, NOP58, TNFRSF10A, OGT, OSMR, RFLNB, SIK3, PDK4, STOM, TMEM63B, RAB15, RIMKLB, ARHGAP17, FMNL2, NR4A3, IL1R1, BCAR1

Set: PMC6503873-aging-11-101904-s002.xlsx-CON Vs ECC O-Common Up-regulated
Study: PMC6503873
